Organism: Macaca mulatta
Source: Gene Ontology annotations
Aspect: cellular component
Evidence codes: IBA biological aspect of ancestor; IEA electronic annotation

Genes annotated directly (3):
- IFT140 (intraflagellar transport 140): part of, IBA; IEA
- TTC21A (tetratricopeptide repeat domain 21A): part of, IBA
- WDR35 (WD repeat domain 35): part of, IBA; IEA

Genes annotated directly: part of, IEA (15):
IFT80, IFT56, IFT74, IFT38, IFT46, IFT88, IFT52, IFT54, IFT20, IFT57, IFT27, IFT81, IFT172, F7FQT4, IFT22

Genes annotated directly: part of, IEA; IBA (4):
TTC21B, IFT122, IFT43, WDR19

GO term: intraciliary transport particle A
The smaller subcomplex of the intraciliary transport particle; characterized complexes have molecular weights of 710-760 kDa.
Identifier: GO:0030991
Synonyms: intraflagellar transport complex A; intraflagellar transport particle A
Parent terms: is a protein-containing complex; part of intraciliary transport particle
